Gene list: GOBP_REGULATION_OF_SODIUM_DEPENDENT_PHOSPHATE_TRANSPORT
Species: Mus musculus
Database: MSigDB 2026.2.Mm, GO biological process
Description: regulation of sodium-dependent phosphate transport
Exact source: GO:2000118

Members (5):
- Atf4 (activating transcription factor 4)
- Cebpb (CCAAT/enhancer binding protein beta)
- Sfrp4 (secreted frizzled-related protein 4)
- Slc34a1 (solute carrier family 34 (sodium phosphate), member 1)
- Stc2 (stanniocalcin 2)
